Organism: Homo sapiens
Source: Harmonizome dataset Pathway Commons Protein-Protein Interactions
Set type: interacting protein
Association: protein-protein associations from low-throughput or high-throughput protein-protein interaction data
Measurement: association by data aggregation

Genes (409):
CDC42EP1, TUBB4A, RNF130, PPP2CA, ITGB2, HSPH1, ELOC, CCT3, RPL29, APP, COPA, QPCTL, RPLP1, RHBDD2, HSPA6, TRAFD1, PSMD3, ATP5MF, PRPF6, ERP44, EIF3I, KDELR2, AURKB, TARS2, STAT1,
RPL3, LMAN2, TMEM38B, CASC3, LMNA, HSPA7, TFAM, SUN1, COXFA4, ERBIN, MYC, H3C2, ATP2A3, SEC61A1, TCP1, SLC2A1, TCF12, TUBA1C, RPL18, PDIA4, SRSF5, RBBP7, LYPLAL1, CAVIN3, IPO7,
MTA1, XRCC6, CLPX, ERC1, ESYT2, DARS1, FHL2, SDF2, PSMD2, STAT3, NGLY1, EDEM3, HNRNPH1, MAIP1, CTPS1, CLGN, PHB1, DDX6, FAM133B, PPP2R5E, IMMT, TIMM13, BSG, LARS1, ERGIC2,
P4HB, TSN, SLC25A1, SMC3, GLUD1, VCP, CCT5, HYOU1, HM13, HSPA4L, SUMF2, HADHA, FBXO6, AP1M1, AFAP1, RHOC, SLC39A7, FLOT1, CHAF1B, NDUFA8, TAF1, P4HA2, XPO1, PSMC5, ITM2B,
IFIH1, CALM1, NABP2, CHCHD3, COX4I1, CUL3, PRKCSH, TAB2, FN1, MTHFD2, ATP2A2, USP7, MICOS13, ITGAL, RNF126, PDIA3, STIP1, FLNA, ERGIC3, SNRPF, HNRNPF, EEF1G, TUBB6, PHB2, SLC1A5,
POLR2H, TRBC1, PSMC2, VIM, LDLR, PDIA5, VDAC1, LSM12, CYC1, PPP6R3, STUB1, MAGED2, IGF2BP3, CKAP4, BAG2, ETV3, XPO5, FOSL1, PSMD7, PCBP2, ATXN10, ATP5MK, RUVBL2, DNAJC3, SEC61B,
CANX, AKAP8L, MAT2A, CDIPT, RIF1, TMED10, HACD3, DNAJB1, PPP6C, CTSD, SERPINH1, LZTR1, SLC16A1, TXNDC5, SMTN, RAB7A, WDR6, ATP1A1, SSR4, FAR1, ITGA4, GTF3C5, TRAP1, SEL1L, RPL21,
SLC3A2, FUT8, DSC3, SLC25A22, ALG1, DHCR24, IARS1, TF, RBMS2, SLC25A10, TRBV12-3, NUCLEOLIN, SLC25A11, DNAJB11, UEVLD, SF3B3, NDUFS2, CAPN1, GTF3C1, KPNA2, CAD, AKAP8, PRPF8, TUBA1B, HSPBP1,
RFC4, SDHA, TIMM23, EFEMP1, ATP5F1C, HSPB1, PPP2R5C, KIR3DL2, LMAN1, CLN6, CFL1, PHLDB2, MAGT1, SLC25A33, PON2, ANXA2, ATP5F1A, COPB1, LRPAP1, SRP9, SLC25A13, S100A11, TOMM22, ATP5PO, FOXK2,
GTF3C3, ACOT8, TOR1A, TUBA1A, SLC25A6, MRPL53, CCT4, RNF5, SUMO1, PSMD11, MLF2, UBA52, EIF3B, CHD4, ATL3, RCN2, SSBP1, UGGT1, MARS1, MESD, TOR1AIP2, TP53, ACTG1, PGRMC1, SEC22B,
PDLIM7, HNRNPM, RUVBL1, G3BP1, CAVIN1, NDUFAF3, LETM1, ACTC1, ECSIT, COLGALT1, DNAJA2, GANAB, GATAD2A, CYB5R3, MOGS, TMPO, HSPA1B, ADRM1, EIF3H, EPRS1, HUWE1, CCDC85C, RARS1, RPL24, DPM1,
HIGD1A, ADIPOR1, RPS27L, HSD17B12, OS9, RPLP0, OSBPL8, TUBB2B, MAX, PSMA1, VDAC2, SCO2, OSGEP, GTF3C6, PELO, ECPAS, DNAJA1, SMC4, SLC25A19, SH3BP4, STAT2, CLPP, LGALS1, SLC7A5, HLA-B,
MTA2, RBPJ, UBE2S, HEATR1, UBC, EMD, SDF4, TMEM43, RPL23, FAF2, ERLEC1, FKBP8, CCT6A, RPS7, RPS27, ACBD3, POLDIP2, TECR, FANCI, RPL5, CDYL, RPN2, HSP90B1, CEPT1, DNAJA4,
RPN1, TRIM21, DDOST, RCN1, MGME1, SPTLC1, FOXK1, TIMM50, RPL7, NUP93, ASPH, MAD2L1, SSR3, YBX1, TMEM33, SLC2A4, TRIM28, HAX1, EP400, RAB1B, IRS4, CBFB, GCDH, XPOT, DDB1,
TUBB3, RPL31, HSPA13, DNAJB12, NONO, HSPA4, TXN, RUNX1, SLC25A3, PI4KA, HLA-A, THOC2, RRP1B, SLC25A4, PRKDC, STT3A, EVL, CALR, TUBB4B, CTNND1, DDX17, G3BP2, MCRIP2, CAMK2D, RPL13,
MBD3, TERF2, AGK, RFC3, IMPDH2, P3H1, AP1G1, TOMM70, HLA-C, RPL6, COPG2, SSR1, TKT, MAGED1, TIMMDC1, KIR3DL1, OPA1, RAB5IF, FOXP1, TUBA4A, SLC25A12, GCN1, LAGE3, CALU, SEH1L,
SRPRB, MZT2B, SUZ12, CHI3L2, NUP205, PSMB6, SLC25A21, ADNP, CCT2

Gene set: SDF2L1
stromal cell-derived factor 2-like 1.  (NCBI Entrez Gene Database, 23753)
Link: http://www.ncbi.nlm.nih.gov/gene/23753
